positive regulation of telomere maintenance
Bos taurus, Gene Ontology annotations

Any process that activates or increases the frequency, rate or extent of a process that affects and monitors the activity of telomeric proteins and the length of telomeric DNA.

Identifier: GO:0032206
Synonyms: up regulation of telomere maintenance; up-regulation of telomere maintenance; upregulation of telomere maintenance
Parent terms: is a regulation of telomere maintenance; is a positive regulation of DNA metabolic process; is a positive regulation of chromosome organization
Regulates: positively regulates telomere maintenance
Child terms with annotated genes: positive regulation of telomere capping (3); positive regulation of telomere maintenance via telomere lengthening (6); positive regulation of t-circle formation (1); positive regulation of telomere maintenance in response to DNA damage (7); positive regulation of telomeric loop disassembly (2)
Aspect: biological process
Evidence codes: IEA electronic annotation

Genes annotated directly: involved in, IEA (10):
SLX4, RAD50, GNL3, NBN, RTEL1, DHX36, SIRT6, PML, ATRX, TERF2

Further genes annotated to more specific terms (14):
- ACTL6A (actin like 6A)
- ATM (ATM serine/threonine kinase)
- ERCC1 (ERCC excision repair 1, endonuclease non-catalytic subunit)
- HNRNPA1 (heterogeneous nuclear ribonucleoprotein A1)
- INO80C (INO80 complex subunit C)
- NFRKB (nuclear factor related to kappaB binding protein)
- POT1 (protection of telomeres 1)
- PTGES3 (prostaglandin E synthase 3)
- RUVBL1 (RuvB like AAA ATPase 1)
- RUVBL2 (RuvB like AAA ATPase 2)
- TFPT (TCF3 fusion partner)
- TNKS (tankyrase)
- TNKS2 (tankyrase 2)
- YY1 (YY1 transcription factor)
